# PMC9546619-pnas.2117175119.sd08.xlsx-BNPAGE No DUB Skyline Output-Gene Name Primary ZUP1

Organism: Homo sapiens
Source: Enrichr library Rummagene transcription factors
Set type: gene sets mined from supplementary tables of open-access papers
Resource: https://rummagene.com/

Genes (23):
AZI2, BIRC2, BIRC3, CHUK, CYLD, IKBKB, IKBKG, RBCK1, RIPK1, RNF31, SHARPIN, SPATA2, TAB1, TAB2, TAX1BP1, TBK1, TNF, TNFRSF1A, TNIP1, TRADD, TRAF2, TRAF3, TRAF6

Study: PMC9546619
